Regulator (lncRNA or gene): LINC02023 (long independently transcribed non-coding RNA 2023)
Species: Homo sapiens
Database: LncTarD

Positively regulated targets (1):
- PTEN (phosphatase and tensin homolog): Colorectal cancer, transcriptional regulation, cell proliferation(-);cell invasion(-); PMID 30849479
